Increased CSF lysine concentration
Homo sapiens, Human Phenotype Ontology gene annotations

Abnormally increased levels of lysine in cerebrospinal fluid.

Identifier: HP:0500208
Synonyms: High lysine levels in cerebrospinal fluid
Parent terms: is a Abnormal CSF lysine concentration

Genes with this phenotype in their diseases (2):
- NADK2 (NAD kinase 2, mitochondrial): progressive encephalopathy with leukodystrophy due to DECR deficiency (OMIM:616034, 2/2)
- AASS (aminoadipate-semialdehyde synthase): Hyperlysinemia (ORPHA:2203, frequent); hyperlysinemia (OMIM:238700, 1/1)
